pattern specification process (GO:0007389)
Danio rerio, FishEnrichr library GO Biological Process GeneRIF Predicted zscore

Set type: genes predicted for the term from their co-expression with genes already linked to it

Genes (95):
ackr3b, actl6a, ajuba, akap12b, alcamb, amotl2a, apela, arf1, barx1, bmp2b, boc, carm1, cdkn1ca, cdx4, crabp2b, ctcf, ddx39ab, dhfr, dld, dlx2a, dlx3b, dlx5a, dpy30, dvl2, ednraa,
efnb2b, elavl1a, ephb4b, esco2, etv4, fbl, fgf3, fgfr1a, foxa3, foxc1a, foxd3, foxi1, frem1b, fzd7a, gar1, gata5, gata6, gpc4, gsc, gspt1l, hdac1, her1, her8a, hes1, hes3,
hey1, hspb1, id1, ism1, lamb1a, lft1, meox1, metap2b, myf5, ncaph, net1, nog1, nolc1, nom1, nop10, nucleolin, pard6gb, pax9, pcdh18b, pcna, pes1, plod1a, rad21a, ror2, ryk,
sae1, sall4, selenoh, selenon, sfrp1a, slc16a1b, slc43a1a, smarca4a, smo, snai1a, snu13b, ssrp1a, tdgf1, utp25, vangl2, wee1, wls, wnt5b, yap1, ybx1
